# Sex Differentiation Disorders

Organism: Homo sapiens
Source: DisGeNET, all sources
Class: Disease or Syndrome

Score 0.3 or more (5):
- HSD17B3 (hydroxysteroid 17-beta dehydrogenase 3)
- AKR1C1 (aldo-keto reductase family 1 member C1)
- AKR1C2 (aldo-keto reductase family 1 member C2)
- LHCGR (luteinizing hormone/choriogonadotropin receptor)
- AKR1C3 (aldo-keto reductase family 1 member C3)

Score 0.1 to 0.3 (5):
AR, CASP1, NR5A1, SOX9, SRY

Score below 0.1, mostly text-mined (93):
SRD5A2, AMH, WT1, BMPER, IL1B, POU5F1, SLC22A3, TSPY1, MAMLD1, NLRP3, POU5F1P3, POU5F1P4, TSPY3, TSPY10, NR0B1, MPZ, PMP22, RNMT, CBX2, RSPO1, FOXL2, CASP8, CYP19A1, GART, IL18,
MAP3K1, SOX10, STAR, PAICS, ZFPM2, AADAT, WNT4, ACVR1, APOD, KLK3, ARG1, CCND1, CD69, CYP2B6, CYP11A1, DAPK1, ATN1, ELANE, EMX2, ESR2, FOXF2, GATA4, GHR, GNAS, IL1A,
IL5, IL6, IL17A, KIT, MCC, MEOX1, MMP2, MMP9, MT-CO1, MT-CYB, MYD88, PAX1, PCNA, SOX3, TLR4, UROD, TP63, DDX3Y, PPIG, STARD8, CDIPT, TXNIP, GADD45G, QPCT, HSD17B7,
GDAP1, SAMD9, HHAT, MAVS, LGR6, TINAGL1, IFIH1, EFCAB6, DHRS11, GSDMD, BRIP1, KISS1R, WTIP, CST9L, CST9, NLRP6, IS1, HSD17B13

UMLS: C2930619
